Gene list: Metabolism, Inborn Errors
Species: Homo sapiens
Database: Harmonizome dataset HuGE Navigator Gene-Phenotype Associations
Set type: phenotype
Association: gene-phenotype associations by automated GWAS curation
Measurement: genetic association by text-mining

Genes (32):
ABCB1 ACADM ACADS ACD ADIPOQ BTD CDH13 CYP21A2 CYP2C19 CYP2C9 CYP4F2 EPO FCN2 FKBP5 FMO3 G6PD HADHA IGF2 ITPA LEPR MBL2 MCCC1 MTHFR NR3C1 PKLR
SLC22A4 SLC22A5 SLC26A3 TPMT UGT1A1 UNC119B VKORC1
